AGO1 (Homo sapiens): relations recorded in curated interaction databases

AGO1 interacts with A1BG (BIND) [PMID 15152257]; AGO2 (BIND/IntAct/DIP/BioGRID/HPRD) [PMID 15908945, 16756390, 19955415, 22484317, 24086155, 24778252 and 3 more]; AGO3 (BioGRID) [PMID 24778252, 33961781]; AIP (BioGRID) [PMID 24778252, 33961781]; ANKRD17 (BioGRID) [PMID 29395067]; APP (BioGRID) [PMID 21244100]; ATAD3B (IntAct) [PMID 17932509]; ATOH1 (BioGRID) [PMID 27542412]; ATP1A1 (IntAct) [PMID 17932509]; ATP5F1C (IntAct) [PMID 17932509]; BCAR1 (IntAct) [PMID 28007913]; BICD1 (BioGRID) [PMID 28718761]; BMI1 (BioGRID) [PMID 24457600]; BRCA1 (IntAct) [PMID 21195000]; CAND1 (IntAct/BioGRID) [PMID 21145461]; CCDC8 (BioGRID) [PMID 31343991]; CELF1 (BioGRID) [PMID 29395067]; CEP135 (IntAct) [PMID 35709258]; CEP85 (BioGRID) [PMID 29395067]; CNOT2 (BioGRID) [PMID 29395067]; CNOT6L (BioGRID) [PMID 29395067]; CNOT7 (IntAct/BioGRID) [PMID 19716330]; CNOT9 (BioGRID) [PMID 29395067]; COPA (IntAct) [PMID 17932509]; COPS5 (IntAct/BioGRID) [PMID 21145461].
AGO1 interacts with CPEB1 (IntAct/BioGRID) [PMID 35140242]; CPEB4 (BioGRID) [PMID 29395067]; CRK (IntAct/BioGRID) [PMID 19380743]; CSDE1 (BioGRID) [PMID 29395067]; CTIF (BioGRID) [PMID 29395067]; CUL3 (IntAct/BioGRID) [PMID 21145461]; CUL9 (BioGRID) [PMID 31343991]; CYLD (BioGRID) [PMID 25595906]; DAZL (BioGRID) [PMID 29395067]; DCAF10 (BioGRID) [PMID 24778252]; DCP1A (BIND/BioGRID/HPRD) [PMID 15937477, 29395067]; DCP2 (BIND/HPRD) [PMID 15937477]; DDB1 (IntAct/BioGRID) [PMID 17932509]; DDOST (IntAct) [PMID 17932509]; DDX18 (IntAct/BioGRID) [PMID 17932509]; DDX21 (BioGRID) [PMID 17932509]; DDX39A (IntAct/BioGRID) [PMID 17932509]; DDX46 (BioGRID) [PMID 17932509]; DDX47 (IntAct/BioGRID) [PMID 17932509]; DDX5 (IntAct/BioGRID) [PMID 17932509]; DDX50 (IntAct/BioGRID) [PMID 17932509]; DDX6 (DIP/BioGRID) [PMID 16756390, 29395067]; DHX15 (IntAct) [PMID 17932509]; DHX30 (IntAct/BioGRID) [PMID 17932509]; DHX36 (IntAct/BioGRID) [PMID 17932509].
AGO1 interacts with DHX9 (IntAct/DIP/BioGRID) [PMID 17932509, 19955415]; DICER1 (IntAct/DIP/BioGRID/HPRD) [PMID 12526743, 12906857, 17932509, 19716330, 19955415, 24778252 and 1 more]; DIMT1 (IntAct) [PMID 17932509]; DLX4 (IntAct) [PMID 17932509]; DNAJA2 (IntAct) [PMID 17932509]; DNAJB11 (BioGRID) [PMID 24778252]; EBNA1BP2 (IntAct) [PMID 17932509]; EEF1A1 (IntAct) [PMID 17932509]; EIF2B2 (BioGRID) [PMID 17932509]; EIF2B4 (IntAct) [PMID 17932509]; EIF4A3 (IntAct/BioGRID) [PMID 17932509]; EIF4ENIF1 (BioGRID) [PMID 29395067]; ELAVL1 (IntAct/BioGRID) [PMID 17932509]; EPRS1 (IntAct) [PMID 17932509]; ESR2 (BioGRID) [PMID 29509190]; FAM120C (BioGRID) [PMID 29395067]; FBXL13 (IntAct) [PMID 17932509]; FKBP5 (IntAct/BioGRID) [PMID 24778252, 25036637, 28363942, 33961781, 35271311]; FLG2 (IntAct) [PMID 17932509]; FMR1 (IntAct/BioGRID) [PMID 17932509]; FOXO3 (IntAct) [PMID 21195000]; FUBP3 (BioGRID) [PMID 29395067]; FXR1 (BioGRID) [PMID 29395067]; FXR2 (IntAct/BioGRID) [PMID 17932509]; G3BP1 (BioGRID) [PMID 29395067].
AGO1 interacts with GABARAPL1 (IntAct) [PMID 20562859]; GABARAPL2 (IntAct) [PMID 20562859]; GARRE1 (BioGRID) [PMID 29395067]; GEMIN2 (IntAct) [PMID 17932509]; GEMIN4 (IntAct/BioGRID) [PMID 17932509]; GLDC (BioGRID) [PMID 34244482]; GNL3 (IntAct) [PMID 17932509]; GPRASP2 (BioGRID) [PMID 24778252]; GTF3C1 (IntAct) [PMID 17932509]; GTF3C4 (IntAct) [PMID 17932509]; H2AX (BioGRID) [PMID 33961781]; HELZ (BioGRID) [PMID 29395067]; HEXIM1 (BioGRID) [PMID 29845934]; HIF1AN (IntAct) [PMID 29426014]; HNRNPA1 (IntAct) [PMID 17932509]; HNRNPC (IntAct/BioGRID) [PMID 17932509]; HNRNPD (BioGRID) [PMID 26318153]; HNRNPF (IntAct/BioGRID) [PMID 17932509]; HNRNPH2 (IntAct/BioGRID) [PMID 17932509]; HNRNPL (IntAct/BioGRID) [PMID 17932509]; HNRNPU (IntAct/BioGRID) [PMID 17932509]; HNRNPUL1 (IntAct/BioGRID) [PMID 17932509]; HSP90AA1 (BioGRID) [PMID 19716330, 33961781]; HSP90AA5P (BioGRID) [PMID 33961781]; HSP90AB1 (IntAct/BioGRID) [PMID 17932509, 25036637, 33961781].
AGO1 interacts with HSP90AB4P (BioGRID) [PMID 33961781]; HSPD1 (IntAct) [PMID 17932509]; IGF2BP1 (IntAct/BioGRID) [PMID 17932509, 29395067]; IGF2BP2 (BioGRID) [PMID 29395067]; IGF2BP3 (IntAct) [PMID 17932509]; ILF2 (IntAct/BioGRID) [PMID 17932509]; ILF3 (IntAct/BioGRID) [PMID 17932509]; IMMT (IntAct) [PMID 17932509]; IPO8 (IntAct/BioGRID) [PMID 19167051]; IPO9 (IntAct) [PMID 17932509]; KHDRBS1 (IntAct/BioGRID) [PMID 21988832]; KIF14 (BioGRID) [PMID 31586073]; KIF20A (BioGRID) [PMID 31586073]; KRR1 (IntAct) [PMID 17932509]; LAS1L (IntAct) [PMID 17932509]; LIMD1 (IntAct) [PMID 28683311]; LRRC59 (IntAct) [PMID 17932509]; LRRK2 (IntAct/BioGRID) [PMID 17400507, 20671708]; LSM14A (BioGRID) [PMID 29395067]; LTN1 (BioGRID) [PMID 35325613]; LYAR (IntAct) [PMID 17932509]; LZTS2 (BioGRID) [PMID 29395067]; MAP1LC3A (IntAct) [PMID 20562859]; MAPT (IntAct) [PMID 35063084]; MARK1 (BioGRID) [PMID 36736316].
AGO1 interacts with MARK2 (BioGRID) [PMID 36736316]; MARK3 (BioGRID) [PMID 36736316]; MATR3 (IntAct/BioGRID) [PMID 17932509]; MCF2L (IntAct) [PMID 17932509]; MCM2 (BioGRID) [PMID 25963833]; MEPCE (BioGRID) [PMID 29845934]; MEX3B (BioGRID) [PMID 18779327, 29395067]; MEX3D (BioGRID) [PMID 17267406]; MKRN2 (BioGRID) [PMID 29395067]; MOV10 (IntAct/BioGRID) [PMID 17932509, 22658674, 29395067]; MRPS15 (IntAct) [PMID 17932509]; MRPS16 (IntAct) [PMID 17932509]; MRPS22 (IntAct) [PMID 17932509]; MRPS23 (IntAct) [PMID 17932509]; MRPS27 (IntAct) [PMID 17932509]; MRPS5 (IntAct) [PMID 17932509]; MYBBP1A (IntAct/BioGRID) [PMID 17932509]; MYC (BioGRID) [PMID 35013218]; MYCN (BioGRID) [PMID 35013218]; NAT10 (IntAct) [PMID 17932509]; NCBP1 (BioGRID) [PMID 17932509]; NCL (IntAct/BioGRID) [PMID 17932509]; NLRP7 (BioGRID) [PMID 33838681]; NOP56 (IntAct/BioGRID) [PMID 17932509]; NPM1 (IntAct) [PMID 17932509].
AGO1 interacts with NUDCD1 (IntAct) [PMID 29021621]; NXF1 (BioGRID) [PMID 22658674]; OBSL1 (BioGRID) [PMID 31343991]; OTUD7B (BioGRID) [PMID 25595906]; PABPC1 (IntAct/BioGRID) [PMID 17932509, 19716330, 29395067]; PABPC3 (IntAct) [PMID 17932509]; PAIP2 (BioGRID) [PMID 29395067]; PAK1IP1 (IntAct) [PMID 17932509]; PARP2 (IntAct) [PMID 21812934]; PASK (BioGRID) [PMID 24778252]; PATL1 (BioGRID) [PMID 23535175, 29395067]; PCBP2 (IntAct/BioGRID) [PMID 17932509]; PDCD1 (IntAct) [PMID 17932509]; PELP1 (IntAct) [PMID 17932509]; PHB1 (IntAct) [PMID 17932509]; PHB2 (IntAct) [PMID 17932509]; PHF5A (IntAct) [PMID 17932509]; PHKA1 (BioGRID) [PMID 33961781]; POLR1A (IntAct) [PMID 17932509]; POLR1C (IntAct) [PMID 17932509]; POLR2A (BioGRID) [PMID 16936726, 24086155]; PPP5C (IntAct/BioGRID) [PMID 28330616]; PPP6R1 (BioGRID) [PMID 24778252]; PRMT5 (IntAct) [PMID 17932509]; PRNP (IntAct/DIP/BioGRID) [PMID 18482256, 22484317].
AGO1 interacts with PRRC2A (BioGRID) [PMID 29395067]; PTCD3 (IntAct/BioGRID) [PMID 17932509]; PTEN (IntAct) [PMID 30666836]; PTGES3 (BioGRID) [PMID 33961781]; PUM1 (BioGRID) [PMID 29395067]; R3HDM2 (BioGRID) [PMID 29395067]; RAF1 (IntAct) [PMID 37045861]; RBMS1 (BioGRID) [PMID 29395067, 33961781]; RBMS2 (BioGRID) [PMID 33961781]; RC3H1 (BioGRID) [PMID 29395067]; RELA (IntAct/BioGRID) [PMID 21988832]; RPL10 (IntAct) [PMID 17932509]; RPL11 (IntAct) [PMID 17932509]; RPL12 (IntAct) [PMID 17932509]; RPL13 (IntAct) [PMID 17932509]; RPL13A (IntAct) [PMID 17932509]; RPL14 (IntAct) [PMID 17932509]; RPL15 (IntAct) [PMID 17932509]; RPL17 (IntAct) [PMID 17932509]; RPL18 (IntAct) [PMID 17932509]; RPL18A (IntAct) [PMID 17932509]; RPL19 (IntAct) [PMID 17932509]; RPL21 (IntAct) [PMID 17932509]; RPL23 (IntAct) [PMID 17932509]; RPL23A (IntAct) [PMID 17932509].
AGO1 interacts with RPL24 (IntAct) [PMID 17932509]; RPL26 (IntAct) [PMID 17932509]; RPL27A (IntAct) [PMID 17932509]; RPL28 (IntAct) [PMID 17932509]; RPL29 (IntAct) [PMID 17932509]; RPL31 (IntAct) [PMID 17932509]; RPL35 (IntAct) [PMID 17932509]; RPL35A (IntAct) [PMID 17932509]; RPL37A (IntAct) [PMID 17932509]; RPL38 (IntAct) [PMID 17932509]; RPL4 (IntAct) [PMID 17932509]; RPL6 (IntAct) [PMID 17932509]; RPL7 (IntAct) [PMID 17932509]; RPL7A (IntAct) [PMID 17932509]; RPL8 (IntAct) [PMID 17932509]; RPLP0 (IntAct) [PMID 17932509]; RPS13 (IntAct) [PMID 17932509]; RPS15A (IntAct) [PMID 17932509]; RPS18 (IntAct) [PMID 17932509]; RPS2 (IntAct) [PMID 17932509]; RPS23 (IntAct) [PMID 17932509]; RPS26 (IntAct) [PMID 17932509]; RPS27L (IntAct) [PMID 17932509]; RPS3 (IntAct) [PMID 17932509]; RPS3A (IntAct) [PMID 17932509].
AGO1 interacts with RPS4X (IntAct) [PMID 17932509]; RPS5 (IntAct) [PMID 17932509]; RPS6 (IntAct) [PMID 17932509]; RPS7 (IntAct) [PMID 17932509]; RPS8 (IntAct) [PMID 17932509]; RPS9 (IntAct) [PMID 17932509]; RSL1D1 (IntAct) [PMID 17932509]; RUVBL2 (IntAct/BioGRID) [PMID 17932509]; SAMD4B (BioGRID) [PMID 29395067]; SART3 (IntAct/BioGRID) [PMID 17932509]; SF3B1 (IntAct) [PMID 17932509]; SF3B2 (IntAct) [PMID 17932509]; SF3B3 (IntAct) [PMID 17932509]; SF3B6 (IntAct) [PMID 17932509]; SIRT1 (IntAct) [PMID 17932509]; SLC25A13 (IntAct) [PMID 17932509]; SLC25A3 (IntAct) [PMID 17932509]; SLC25A5 (IntAct) [PMID 17932509]; SLC25A6 (IntAct) [PMID 17932509]; SMAP2 (BioGRID) [PMID 29395067]; SMG6 (BioGRID) [PMID 29395067]; SNRNP200 (IntAct) [PMID 17932509]; SOX2 (BioGRID) [PMID 34732716]; SRSF10 (IntAct) [PMID 17932509]; SSR1 (IntAct) [PMID 17932509].
AGO1 interacts with STAU1 (BioGRID) [PMID 36232890]; STUB1 (BioGRID) [PMID 24778252, 33961781]; SYNCRIP (IntAct/BioGRID) [PMID 17932509]; SYNE1 (IntAct) [PMID 17932509]; TARBP2 (IntAct/BioGRID) [PMID 17932509, 19716330, 33961781]; TAX1BP1 (BioGRID) [PMID 25595906]; TBL2 (IntAct) [PMID 17932509]; TCF25 (BioGRID) [PMID 24778252]; TCP1 (IntAct) [PMID 17932509]; TDRD3 (BioGRID) [PMID 29395067]; TEX10 (IntAct) [PMID 17932509]; TMEM33 (IntAct) [PMID 17932509]; TNRC6A (IntAct/DIP/BioGRID) [PMID 19324964, 19383768, 19470757, 19716330, 22484317, 24778252 and 4 more]; TNRC6B (IntAct/DIP/BioGRID) [PMID 17891150, 19383768, 19470757, 24043833, 24778252, 29395067 and 1 more]; TNRC6C (IntAct/BioGRID) [PMID 19383768, 19470757, 24778252, 26344197, 29395067, 35271311]; TP53 (BioGRID) [PMID 20308539, 24778252, 32807901]; TP63 (BioGRID) [PMID 20308539]; TP73 (BioGRID) [PMID 20308539]; TRIM24 (BioGRID) [PMID 35803934]; TRIM67 (BioGRID) [PMID 36215168]; TRMT13 (BioGRID) [PMID 33961781]; UBAP2L (BioGRID) [PMID 29395067]; UBC (IntAct/BioGRID) [PMID 16196087, 17932509]; UBE2O (BioGRID) [PMID 36273042]; UNK (BioGRID) [PMID 29395067].
AGO1 interacts with UPF1 (IntAct/BioGRID) [PMID 17932509]; VIRMA (BioGRID) [PMID 29507755]; WDCP (BioGRID) [PMID 24778252]; WDR18 (IntAct) [PMID 17932509]; WDR77 (IntAct) [PMID 17932509]; WTIP (IntAct) [PMID 28683311]; XPO1 (IntAct/DIP) [PMID 19955415]; XRCC6 (IntAct) [PMID 17932509]; XRN1 (BioGRID) [PMID 29395067]; YBX1 (IntAct/BioGRID) [PMID 17932509, 25497084, 33961781]; YBX3 (BioGRID) [PMID 33961781]; YTHDF1 (BioGRID) [PMID 29395067]; YTHDF2 (BioGRID) [PMID 29395067]; YTHDF3 (BioGRID) [PMID 29395067]; ZBP1 (IntAct) [PMID 17932509]; ZC3H7A (BioGRID) [PMID 29395067, 30995489]; ZC3HAV1 (BioGRID) [PMID 29395067]; ZFP36 (BioGRID) [PMID 29395067]; ZNF326 (IntAct/BioGRID) [PMID 17932509].